Organism: Homo sapiens
Source: Harmonizome dataset Allen Brain Atlas Prenatal Human Brain Tissue Gene Expression Profiles
Set type: tissue
Association: gene-tissue associations by differential expression of gene across tissues
Measurement: gene expression by microarray

High expression (1642):
ZNF260, CHIT1, NAIF1, CD48, SLC29A3, SRC, POGZ, PANX1, HLA-DPA1, CD86, LEUTX, SP140, LGALS9C, CYFIP1, KLF12, HLA-DRA, ZBTB5, FKBP15, UMAD1, SIGLEC7, BCL2A1, CLDN16, REM2, FAM225B, HCLS1,
LILRB2, IL6R, LAT2, FERMT3, ZNF772, KLHL6, ITGAL, TNFSF13B, FCGR1BP, PLD1, CH25H, CCL5, CD53, LAPTM5, APOC2, FCGBP, MS4A7, LARS2, BRI3, TRMT13, SELENON, PLA2G7, ZNF704, LILRB3, KLHL28,
COX6A2, ZFX, NEK3, HFE, GBP2, FAM78A, DPEP3, OAS1, ARHGDIB, AOAH, FHDC1, ACSM5, PDP2, CD74, TLR7, OR52H1, TREM2, SUCNR1, SLC37A2, EPC1, GBGT1, PTPN6, C19orf38, TAGAP, RBM14,
HAVCR2, S100A8, MYO7A, TLR6, GPX1P1, ADAM28, MAN2C1, IGFLR1, GPR34, WDR91, NAIP, PTPRJ, FAF2, RBM28, HLA-DMA, CXCL16, RBM12, MGC16025, ZNF71, MEX3A, BIN2, DIP2B, FUT4, VSIG4, CCR5,
CTSB, CD300LF, PLXDC2, SWAP70, C2, PI4KAP2, SLC7A7, WSB1, CSF2RA, HPSE, FCGR1A, FLJ33534, CASP1, KCNE3, RABEP2, SCIMP, CD300A, PLEK, WNT9A, CAPZB, SLC7A5P2, P2RY12, C1QB, CCL4, CD276,
UCP2, NAPSB, C3, RNA28S5, HCK, TRPC5OS, TAS2R5, CLEC7A, ITGAX, SPP1, MILR1, BMP2K, TASL, APBB1IP, STIMATE, PLD4, TMC8, CCL3, TYMP, GPX1, TEP1, CSF1R, SIPA1L1, ARHGAP25, DDX6,
ZNF44, DGCR8, OSM, UBR2, TNFSF18, LOC199882, AIF1, ADORA3, LOC284648, S100A9, ATXN3L, TYROBP, CD84, FCGR3A, SOCS6, IVNS1ABP, CEBPA, ZNF764, EVI2A, WDFY4, RAC2, SLAMF7, SOWAHD, ABI3, FCGR2A,
P2RX4, RHBDF2, GOLGA8A, STAT5A, SLC15A3, PCED1B, LOC100129917, CCL3L1, LAIR1, TIMP2, FCGR3B, ZNF234, TMIGD2, CD14, LIPA, SLC11A1, DRAM2, GNGT2, ITGB2, GPNMB, BATF, KAT6A, SNX8, ADAP2, APOBR,
NCF2, FYB1, APOBEC3A, TCIRG1, MYO1F, CTSD, LOC100128108, FUOM, IFI30, LOC730183, RTTN, H2BC11, LOC728533, IGSF6, GOLGA4, CCL20, SLC16A13, PFN1P2, SLC8A1, CPM, MAN2B1, RGS10, CYTH4, LST1, DAPP1,
RGS1, RNASE6, LOC100133299, WWTR1-AS1, ACRBP, LILRB4, CACNA2D4, APOC1, OLR1, SASH3, XRCC3, UBP1, CCR1, P2RY13, CRYBB1, CLEC4A, OSTF1, SCIN, CTSZ, RNASET2, CD33, TIA1, MS4A14, HPGDS, SLC16A3,
LOC100049716, ANKRD49, ZNF221, PIWIL3, ZNF502, CD37, CD59, ZPBP, DLG5, CDHR1, DOK3, ALOX5AP, PAX5, CD5L, MBD4, PTAFR, FOLR2, DCP1A, DENND2D, OR8U1, UAP1L1, NPL, GKN2, ZNF585B, CARD17P,
HMOX1, LRRC8C, RBBP6, ARID1A, PARP14, TMEM87B, AP4E1, NHLRC3, KRT39, C1QC, LINC01089, SLC2A5, OFD1, VAMP8, HVCN1, LHFPL2, IL18, HLA-L, LIPT1, HYMAI, THRAP3, IL13RA1, DOCK8, PLXNB1, AGER,
PARVG, NLRP3, COL8A2, SND1-IT1, CBX1, C1QA, LOC100268168, LILRP2, SENP5, KIAA0586, SELPLG, TLR4, CX3CR1, ZNF75A, EBLN2, LRRC39, ATXN7, SUSD3, FMNL3, GAL3ST4, DNMT3B, SLC25A21, ABCA8, PTPRC, SIGLEC8,
TIPE2, AGAP11, LINC01521, C3AR1, CIITA, GPR183, ENTPD1, FBXO40, KDM5A, NEUROG2, H3-3A, ATG7, LOC780529, SOCS3, RASAL3, REST, ARL11, CTSS, NOAZFP, FXYD5, ARHGEF1, ZSCAN29, GNB4, LILRB1, USP28,
VTI1A, NLRC4, NPC2, ABCB11, MYOZ2, SFXN2, SAMSN1, TENT2, MKNK1, CLEC16A, RPE, CBFB, OR6Q1, LSP1, NOP14-AS1, SERPINA3, MIR663AHG, PHF3, LOC401131, INTS6L, MIA2, KDM3B, CCDC142, ARHGAP9, IFNGR1,
ADRB2, ENTR1P2, TMT1B, M1AP, SLURP1, SLC35F6, MBNL1, POLR3A, ZFYVE26, HERC2P2, ECE1, ZNF557, MGAT4A, MRPL35, NRROS, APOBEC3C, MNDA, TRIM46, APAF1, GUSBP3, PTCRA, RBIS, CASP5, DEF6, FPR1,
TAS2R46, RBM12B, LILRA3, CD180, AREL1, NSMAF, BNIP2, ZNF292, AVP, OTUD7B, TPD52L2, TFAP2D, ERP27, CXorf38, DOCK11, PRAM1, PYCARD, HNRNPA0, MANBA, DDX52, CD68, TAOK1, NCF4, CFHR1, RENBP,
TBXAS1, SNRPD1, TLR1, IGHG4, CHPF2, GTSF1, WAPL, LTC4S, BCL10, TNNI2, LGALS9, CMKLR1, IL10RB-DT, LCP2, C2CD3, TFEC, ARHGAP30, ANKFY1, TMPRSS2, PDZRN3, LPAR6, KRR1, DNASE2B, ARID3B, HDHD2,
LY86, SFTPC, CXCR2, CCDC88B, TIFAB, FAM13A-AS1, RNF149, ANGPTL6, WIPF1, DDX27, SFTPA1, TRIP4, IKZF1, TNFSF13, HLA-DMB, MRPS5, TEX19, STYXL2, CTSC, PILRB, PATZ1, CTAGE15, CYBA, SPG11, KRTAP4-2,
PAPOLA, TRPM7, LYL1, ZCCHC10, PABPC1L, ZKSCAN8P1, LPXN, AKAP17A, LGMN, CENATAC, IFT70B, PAQR5, LY96, H3-4, ST14, S100A11, NINJ1, NFATC1, PAXBP1, MPEG1, PDZK1IP1, CCDC88A, C4A, CHCHD7, CASP4,
TIMD4, ZNF432, UBR1, DPH3P1, MTNAP1, MR1, SERPINB1, IKZF5, B3GNT5, CREG1, CHAMP1, USP48, SLU7, ZNF224, ZFAT, SLC15A4, ALOXE3, CCRL2, GPALPP1, EVI2B, TXLNG, CARD6, IL6ST, NKTR, MIR17HG,
MEIS2, HELB, STAT1, ANXA9, CYBB, CARD16, MERTK, SULT1C2, RBM47, ORMDL2, TRAF3IP3, PAXIP1-AS2, GPANK1, KDM5B, MANSC4, MS4A6A, H2BC12, DDX60L, PFN1, H4C5, HLA-F, LOC399900, GPR84, TOR2A, HHEX,
PARP11, ATP6V0A2, ANKHD1-EIF4EBP3, RNF139, PCDHGB7, B4GALT1, NAGA, ANTXR1, G6PC1, SP100, POM121L9P, LOC100132705, GLI1, BTAF1, FANCF, H3C1, ZNF268, SLCO2B1, OTOS, PDP1, RLN3, PYGO1, SYK, MED17, BEST1,
OR7E156P, CCL27, HPS5, C21orf58, CNOT6L, ZNF501, LOC51145, GAPT, LRMDA, ZNF266, SLF2, FGD2, BEND3, ST7-OT3, FMO4, ATXN2L, PLCG2, SMG7, DOCK2, ZFP36, DCAF8L1, PRRC2C, CARD9, TOR4A, ZNF474,
HEXA-AS1, LNPEP, ATP8B4, AGAP4, CCL18, IL1B, UNC93B1, HLA-DQA2, ACP5, LIMD2, GRAMD4, RNF130, TNFRSF1A, VAV1, RRAGC, GAB3, ITGB3, C6orf47, H19, TTLL5, ITGAM, BPI, ITCH, ANXA4, OLFML3,
MIS12, FCGRT, BAZ2B, VIPR1, SPNS3, DST, RAB27A, TFEB, TCP11L2, OSGEP, ARHGAP45, NCSTN, IL10, LRRC52, TRMT112, CLCN3, GYPC, FGL1, PTPN18, ATP6V0E1, MTMR4, CMTM7, CYP17A1, GMFG, GUSBP11,
HLA-DRB1, NAPSA, GPR65, PTMA, MYO1A, ANKRD22, MALAT1, WASH2P, PI4K2B, FAM3B, MYOF, ATP5MC2, ARAP1, TMEM87A, CLECL1, HLA-DRB5, RECQL, CD69, ARL17B, DHRS9, BAZ2A, GIMAP2, FNBP1, ZNF623, G6PC2,
SPTLC2, FNDC3B, PDPN, DCANP1, MYL5, ZNF555, H2BC8, OR7E36P, NOX1, SPAG9, MFSD1, ZNF384, TXLNA, C20orf203, SLF1, CHMP4A, C15orf62, RNF111, TEKT4, ZNF439, MLKL, SMARCD1, MS4A4A, NHLRC2, ZBTB39,
GSX2, TNFRSF14, DIS3, ZNF337, POLD4, EHF, IL16, ARID3A, DCHS1, H2AC15, KASH5, MIR124-1HG, HIBCH, UGGT2, TTBK2, MIR9-3HG, RYR1, LIMS1, PHF20, OR7E24, MKRN3, HEXA, ELP2, UCA1, BOD1L1,
BLNK, PRR25, PUS3, H2BC15, ADGRE2, SUSD6, TMSB4X, RIGI, LOC392264, MRC1, MSR1, OTUD1, MTHFD2L, IFI16, PMAIP1, CSTA, LOXL4, CLEC2D, TACSTD2, STK4, WIPF3, PLEKHG4, ZNF692, ZMYND15, DOCK8-AS1,
H2AC20, DDX59, ERLN, BST2, CREB3L2, MS4A6E, TMPRSS5, EPHA3, UNC93B5, TUG1, DENND3, ACVR2B, SLC22A5, ATOSA, NOC2L, CHD9, BHLHE41, SGK3, DVL2, VPS37B, IL18BP, MIAT, SAT1, SRGN, PRSS48,
MITF, GAS1, STING1, DNMT3A, SLC39A11, DEPDC7, OGA, GOLGA8EP, HLA-B, PCDHGC4, APOBEC3F, STARD9, DCLRE1C, CTAGE10P, CMTM2, H4C12, CFI, LINC00619, CTSL, PNPO, XBP1, H2AC12, DEFB126, SLC4A8, MMP14,
CLVS2, H4C11, ACAP2, ZNF768, ZSWIM9, ANKRD13A, MS4A15, LRRC25, EYA3, SLC49A3, PLEKHG4B, NCF1, ITPRIP, NFKBIA, IL7R, NADK2, AMY1B, RNF213, GNAQ, DNAAF6, NALCN, H3P6, CYP2C8, THBS2, CTAGE9,
H3C12, RNU12-2P, CIMIP2B, GLB1L, GJA3, LOC100130815, TMEM131, LOC401052, STK10, CTBS, GAA, CCNYL1, HLA-DPB1, N4BP2, MYOZ1, FAM120AOS, SLC9A9, AQR, CSAD, CLUHP3, FLJ32742, ANP32A-IT1, LY6K, MCM9, CSTB,
NUP107, LRP8, ADGRL2, LOC100129484, PCNT, TNFAIP3, MIR100HG, ICAM1, GPD1, SFI1, H2BC5, OR1C1, LOC441124, GIMAP5, PHF21A, RAB20, CIMAP1B, IL4R, PLAU, SMYD4, SOS1, RABGAP1L, TMC6, FLJ30679, SUCO,
PPIL2, IQCF2, HDAC4, SYNPO, ARHGAP12, FAM133B, ZC3H11A, NFIC, PRR13, RBMS2, KRI1, SSH1, DOCK7, M6PR, LTN1, HLA-E, GUCY1B2, CCDC66, IRF5, TMEM220, C1orf162, RSPRY1, HLA-J, ZNF7, MPP1,
CCDC14, CLEC1B, RAB3GAP2, AFDN-DT, SPATA9, GBP7, CDC14B, YTHDC2, ITPR2, RIOX1, RIPOR3, HLA-C, CCL2, EPM2AIP1, H3C6, MFNG, A2M, IRF7, LOC149351, UBA7, ZNF731P, POU2F3, PLAC9, ADNP, PDCL3,
SH3TC1, CICP26, RGPD4, MAK16, GADD45B, CRB2, PZP, SNTB2, STEAP1B, MYO18A, PTBP3, H2BC4, HUS1B, SPCS3, CD36, ZNF644, PSMB9, AFMID, CNGA3, SRCAP, LILRA4, VASP, C2CD5, NOX5, INTS8,
UFL1, CDHR2, BRD10, NSFP1, KHDRBS1, BRWD3, PHF6, SAMD4A, IL1RN, JUN, CCDC57, RBM22, FUCA2, MGC24103, CAPG, SNX13, HEXB, TBC1D4, ATP11A, MTFR1, SRSF3, QTRT2, TPT1-AS1, MGAT1, TTF2,
PABIR3, PLA2G2C, OPN3, INTS9, COASY, WASHC4, ZNF503-AS1, ZMAT1, HLA-G, KCNJ5, NR2F1, GOLGA8O, JOSD1, HYDIN, ZNF408, BTC, HFM1, VMA21, ADAMTS6, CEP89, RMND1, MTR, HCST, PLVAP, CYB561A3,
POGLUT1, EDEM1, FNBP4, RDH5, ZG16B, CTSH, MIPOL1, PCDHB5, ANKRD17, INSYN2B, MCMBP, SNRPEP4, APOBEC2, MGC70870, SLC40A1, B3GALNT2, FANCB, RCVRN, CEMP1, JAG1, PHYKPL, KRT4, YTHDF3, EGF, LRCOL1,
SRD5A2, MTUS1, OVCH1, ATP6V1G1, PLAGL2, PNISR, AMBN, PLAGL1, KPNB1, TCHP, ENOSF1, RPL23, METTL27, HNRNPC, PPM1D, GOLGA6L9, SERPINF1, GABPB1-AS1, AFF4, RS1, SLC2A8, CACUL1, BEST3, LGALS2, WNK1,
BATF2, ZSCAN20, ARHGAP17, RNF216P1, WWC3, SCPEP1, LOC100133315, PLBD1, EIF1, CNOT6, RB1, RUNX2, ARID2, DAB2, CKLF, HLA-A, RNPEPL1, TULP2, POFUT4, TMTC4, FAM120A, NFKB1, RASGRP3, MAPK1, BSDC1,
SOCS1, LOC729915, APOL6, ACOX1, CCDC174, KIN, RCSD1, AGMAT, LOC727820, SF1, ZCCHC3, HDAC10, INSL5, SECISBP2, CNTRL, HCFC2, NACAD, PNRC1, NCBP2, MSMB, ARX, SLAIN1, OR8K1, NKAPP1, PPIG,
TBC1D2B, TPP1, GGTA1P, APLP2, LRIG2, TLK2, ACADSB, ADAM9, OR9Q1, LAMA5, SERF2, TECTB, LYVE1, PTGS1, CTSL3P, TCL1B, VAV2, LINC00687, PBX2, SP4, PLCG1, HLA-DOA, KRTAP19-2, MARCHF6, WDFY2,
CATIP, AZGP1, ZNF735, PLEKHA4, GP9, KLF3-AS1, PWWP2A, P2RY6, CCDC154, BCOR, TFAM, INPP5D, LRP6, TGOLN2, MGC16275, PCDHGB5, FBXO11, PGGHG, ATP10D, XPO4, CDYL, AFDN, ANKRD50, GGA1, SLC47A2,
MAML2, SIGLEC9, LCMT2, TEX9, ANKK1, CARD8, SNORA70, LASP1, RNF13, IGDCC3, SLC16A5, LZIC, SESN3, CAPN3, RUSF1, MX1, EZH1, VNN2, HK3, RAPH1, ZNF451, TRAM1, GPR35, PTX3, PLSCR1,
AXL, LIN9, TRIM13, KCTD6, LBR, HLA-DRB4, TMC5, CIRBP, SPPL2A, C5AR1, CCL8, AMY2A, PPT1, ZNF20, LINC00174, RND3, ITFG2, KIRREL2, ZNF300P1, NNAT, GK5, C1orf226, SPRTN, RNF122, IPO9,
ZNF524, TMEM260, PCM1, UBE2D3, H2BC10, SWSAP1, LINC00515, ATL3, SERPINI2, FABP1, ACCS, SF3B1, EIF3M, CALCOCO1, LLPH, PLCB3, EPB41L2, ST8SIA5, PKNOX1, RBM43, DPPA3P2, CC2D2A, ITPRIPL2, MGST2, CASP8,
ARIH1, SMCHD1, DKK2, UNC13D, ACY1, TRIM6, SYNGR2, DIAPH2, NCK2, NHLRC4, SMA4, ZNF235, CALML4, RUBCNL, SENP2, TRIM24, MYRF-AS1, EIF4EBP2, PLEKHG7, CPN1, APH1B, CTLA4, ZNF586, SCARNA17, BTNL2,
CFAP299, G3BP1, TTC14, ZNF484, TNFRSF10D, CIAO1, ERAP1, MLN, ASXL2, H2AC13, RO60, PPP1R12B, HSD17B14, S100A4, POLE3, IL17RA, CCDC50, RNASE1, PDCD7, MACROH2A1, ILDR1, H4C13, TBC1D1, TFDP2, TMEM33,
PMM2, GUSBP2, C4orf33, ZNF763, JADE1, FOS, RPS6KA5, CFAP69, GPR50-AS1, PPP4R3A, H2AC21, KCNK16, APOBEC3G, ASXL3, CITED1, SPMIP10, BACH1, GHRL, CYSLTR1, SZRD1, NRG4, ICOS, ARRB1, PDE3A, SQOR,
LACC1, CLDN14, BTN2A3P, EFEMP1, H4C6, PGRMC2, WARS2, DCX, RBMX, IRAK3, SFT2D2, AURKC, PSMB10, CRYAA, PIM1, PLEKHA2, CHRDL1, RNASE2, OCSTAMP, PYGO2, ZNF14, GLA, CHD1, H2AC1, FCF1,
ST8SIA1, CCDC171, RAB32, ZNF395, SMAD1, PLEKHG6, LGALS9B, CFD, H2AC4, NKG7, SEC11A, LOC256374, FKBP10, BLVRB, LRRC37BP1, JUNB, ATAD2B, USP51, CA12, LOC283701, GCN1, CEP55, DOP1A, VEZF1, RBM27,
BTG2, ABCC9, ADAMTS10, GPBP1, SLC71A3P, ANGEL2, LINC00907, ERLIN2, SLC13A3, NIPBL, FMO2, CEMIP2, TTC17, CRLF3, LRRK1, HLA-H, FRYL, MSN, ARRB2, NADSYN1, LPAR4, FLVCR2, HAUS4, CD46, TIGD6,
DIO3OS, GPATCH1, CLEC9A, ARK2N, BARD1, HAO1, ZNF133, SENP6, H4C14, CCDC121, SNRPF, ENTR1, TUT7, BAGE3, MYD88, SELENOH, CTAGE4, JAM3, KLHL24, UBE4A, STAB1, ZNF552, EHD4, LMAN1, ESR1,
ANGEL1, H2AC8, DDX17, TCAIM, USP4, HEMGN, F2RL2, WDR90, RECK, CCNT1, RETN, SEC63, GNPDA1, SIN3A, GH1, PALS1, C3orf22, TRMT10B, CCDC144A, FOXO4, PILRA, ICAM3, SCT, TP53INP1, CTAGE11P,
ADAR, LOC730268, EBF2, LINC01249, METTL16, PTK2, MELTF, WASHC5, EZH2, LOC100287825, AKR1A1, FCER1G, EMG1, ZNF345, TGFBR2, TRIM5, NUP205, LINC02880, MAP3K3, PAFAH1B1, CROT, GPN3, UBR5, CALCB, PFN4,
WASF2, NOP10, QPRT, UPF1, AUTS2, PANX2, ASPDH, GOLGA6L5P, KIF5B, DSE, GLYATL2, DYNLT2, SMG6, IFIT2, EPB41, ENAH, SUV39H1, HAUS3, SLC26A2, HBB, LITATS1, SNAI3, ZBTB35, RGPD8, DHRS3,
DNAH1, DPEP2, LOC646903, UBE2Q2P1, PUDP, MEP1A, FBXO30, RNF180, KDELR2, MAGI3, AHSA2P, ZC3H4, LOC642929, MRO, USP5, LOC100130357, KHDC4, SOX11, LINC00260, DERL1, PLPP5, MIRLET7BHG, NRAP, ZNF180, TOPORS,
IL36RN, DDX3Y, H1-4, EFHC2, SPMIP3, CEP83-DT, ZNF426, OS9, HIP1, C11orf65, LAMA3, TMEM63A, H3-5, OIT3, GOLIM4, TBC1D3F, RTP4, ZBTB44, CDV3, SCAF11, EQTN, RBM15, ZNF449, GTF2I, PGBD3,
TRANK1, FYCO1, PHF2, ZNF823, H2BC26, TMPRSS4, CDK13, ATP7B, CTNS, SLC37A3, ADGRA3, CCL14, PIAS2, FRAT1, PON1, CAPS, LOC728470, CREBRF, B2M, ITGA6, PRMT2IP, GPR137C, H4C9, OSBPL7, MYO1G,
DHRS4, NFYC-AS1, TNFRSF12A, LOC100287049, PPP6R3, UBD, MDM2, FBXL20, SYNE3, RPGRIP1, ZNF585A, USP46-DT, CLSPN, CMTM6, NVL, CCDC28A, ITGA7, TPST1, MON2, ZDHHC17, ATF3, WAC, SLC2A4, HGFAC, OMA1,
EEF1AKMT3, PAPOLG, OR56B1, FBXO34, SLFN13, CELSR1, MKLN1, LOC100127886, CCDC73, MTCL1, NCF1C, TRIM33, TUBD1, SNHG7, PAG1, HLCS, MYO3A, SPATA13, OR2M3, LEMD2, MIS18A, TMEM35B, CBR3, CFAP144, MAPK13,
FAM111B, KCNAB2, CBFA2T2, GK3, LOC100132658, SAMD9L, HNRNPCL1, RSRC2, PCBD2, C6orf132, CD28, RIF1, CCDC71, PAM, SNX5, CSN3, PXN, PRECSIT, LPAR5, SNX29P2, DCAF16, FXYD2, ZNF396, PRPH, CD226,
PDIA5, RACGAP1, RANBP2, ABCC13, USP22, EEF2K, HLA-K, SPRING1, ZBED5, SNAP23, BAZ1A, METAP2, GIGYF1, WFDC11, GRAMD1C, NOL8, KDM3A

Gene set: VZ in caudal entorhinal cortex
